Gene list: the 41bb-dependent immune response
Species: Homo sapiens
Database: Harmonizome dataset Biocarta Pathways
Set type: pathway
Association: protein-pathway associations from curated pathways
Measurement: association by literature curation

Genes (13):
- IL2 (interleukin 2)
- JUN (Jun proto-oncogene, AP-1 transcription factor subunit)
- ATF2 (activating transcription factor 2)
- MAP2K3 (mitogen-activated protein kinase kinase 3)
- MAP2K6 (mitogen-activated protein kinase kinase 6)
- TRAF2 (TNF receptor associated factor 2)
- TNFRSF9 (TNF receptor superfamily member 9)
- IL4 (interleukin 4)
- MAP3K5 (mitogen-activated protein kinase kinase kinase 5)
- RELA (RELA proto-oncogene, NF-kB subunit)
- TNFSF9 (TNF superfamily member 9)
- MAPK14 (mitogen-activated protein kinase 14)
- IFNG (interferon gamma)
